Organism: Homo sapiens
Source: Harmonizome dataset GO Cellular Component Annotations 2015
Set type: cellular component

Genes (47):
ABCC6, ANK3, APC, ARL2, ATP6V1B1, AXIN1, CDH1, CLDN1, CLDN12, CLDN15, CLDN3, CLDN4, CLDN7, CTNNB1, DLG1, DMD, DRD2, DSG1, DSG2, DVL1, EPCAM, ERBB3, FZD3, GJA1, GJB2,
IQGAP1, IQGAP3, JUP, MARK2, MTCL1, MYO1A, MYO1C, NKD2, NSG1, PKD1, POPDC1, PRICKLE2, PTPRO, RAB13, SCN5A, SLC26A5, SNTA1, SPTAN1, TACSTD2, TBCD, VANGL1, VANGL2

Gene list: lateral plasma membrane
The portion of the plasma membrane at the lateral side of the cell. In epithelial cells, lateral plasma membranes are on the sides of cells which lie at the interface of adjacent cells. (Gene Ontology, GO_0016328)
Link: http://amigo.geneontology.org/amigo/term/GO:0016328
